# negative regulation of cardiac muscle hypertrophy

Organism: Sus scrofa
Source: Gene Ontology annotations
Aspect: biological process
Evidence codes: IEA electronic annotation

Any process that decreases the rate, frequency or extent of the enlargement or overgrowth of all or part of the heart due to an increase in size (not length) of individual cardiac muscle fibers, without cell division.

Genes annotated directly: involved in, IEA (9):
- BMP10 (bone morphogenetic protein 10)
- CAV3 (caveolin 3)
- GATA5 (GATA binding protein 5)
- NOTCH1 (notch receptor 1)
- P2RX4 (purinergic receptor P2X 4)
- RGS2 (regulator of G protein signaling 2)
- SMAD4 (SMAD family member 4)
- TNFRSF1A (TNF receptor superfamily member 1A)
- TNFRSF1B (TNF receptor superfamily member 1B)

Further genes annotated to more specific terms (3):
- ATP2B4 (ATPase plasma membrane Ca2+ transporting 4)
- GSK3A (glycogen synthase kinase 3 alpha)
- LMNA (lamin A/C)

Identifier: GO:0010614
Parent terms: is a regulation of cardiac muscle hypertrophy; is a negative regulation of muscle hypertrophy
Regulates: negatively regulates cardiac muscle hypertrophy
Child terms with annotated genes: negative regulation of cell growth involved in cardiac muscle cell development (1); negative regulation of cardiac muscle hypertrophy in response to stress (2)
